Organism: Homo sapiens
Source: Harmonizome dataset Rummagene Transcription Factor Associations 2026
Set type: transcription factor
Association: gene-transcription factor associations from automated text-mining of biomedical literature
Measurement: association by text-mining

Genes (39):
ACYP2, AFF1, AHCYL2, AKAP10, AKAP7, ARHGAP5, ARHGEF40, ATF7IP, BMPR1A, C1orf52, CATSPERE, CFAP97D2, DHRSX, DNAI7, DNHD1, EFCAB11, FAM81A, FGF1, FZD6, GOLGA1, HELB, IFT74, JHY, KLHDC1, KLHL13,
LAMA2, LARP7, LRP2BP, P4HA1, RBM47, SAXO2, SORL1, THADA, TRDN, UBN1, UEVLD, USP6NL, WNT5B, ZNF846

Set: PMC11588066-pnas.2410331121.sapp.pdf-148-FOXO3_FOXO3
Study: PMC11588066
